pleuroperitoneal region
Danio rerio, Alliance of Genome Resources curated wild-type expression

An anatomical cluster composed of the organs of the  pleuroperitoneal cavity and associated structures.

Identifier: ZFA:0007116
Parent terms: is a anatomical cluster
Child terms with annotated genes: swim bladder (285); pancreas (426); pronephros (1014); gall bladder (52); gonad (1729); spleen (684); kidney (1201); intestine (1537); visceral fat (45)
Aspect: zebrafish anatomy
Further genes annotated only to more specific terms: 3862

Genes expressed here (5):
- chsy1 (chondroitin sulfate synthase 1): (Larval:Protruding-mouth, RNA in situ) PMID:36092694
- il10 (interleukin 10): (Adult, RT-PCR) PMID:29985419
- tnfb (tumor necrosis factor b (TNF superfamily, member 2)): (Adult, RT-PCR) PMID:29985419
- tnfa (tumor necrosis factor a (TNF superfamily, member 2)): (Adult, RT-PCR) PMID:29985419
- il1b (interleukin 1, beta): (Adult, RT-PCR) PMID:29985419
